Organism: Homo sapiens
Source: ChEA3 tissue library, liver
Content: genes co-expressed with the factor in samples of this tissue

Co-expressed genes (300):
AP000705.8, TRAPPC3L, ALOX12, TNNC2, LIMS1, INKA1, CMTM5, RP11-1180F24.1, ARMC3, PTCRA, RP3-370M22.8, ATL1, LY6G6F, PF4, GRAP2, MPIG6B, TREML1, ZNF271P, F13A1, NRGN, TM6SF1, CLK3P2, SH3BGRL, PPBPP2, BEND2,
RGS10, RP11-142C4.5, RGS6, GP9, ACCSL, GP6, ZNF185, TMEM40, AC007906.1, CD226, SKAP2, NEXN, METTL21EP, CXCR2P1, GPR55, DNM3, GP1BA, GUCY1B1, ACRBP, PIP4P2, GLYATL1P2, CCL5, SELP, PTGS1, GNG11,
SVIP, PDE6H, RRM2P3, TRBV7-5, GLYATL1P1, SPX, ENKUR, CCT6A2P, RP11-628J14.1, ITGA2B, VN1R110P, RP11-550F7.1, RP11-578F21.9, CAVIN2, WHAMMP2, PTP4A2P2, HACD4, PLEKHA8P1, SLC18A2, SCGB1C2, ANKRD55, MAX, DNAH12, AKAP19, TRPC2,
CATSPER1, FAM81B, BANK1, GNG8, EFHC2, RP11-142C4.4, TUBA8, TLR5, RP11-179A10.2, OR2B6, MAP3K7CL, LGALS12, MED12L, RARRES2P4, CCDC175, PXT1, CTD-3214H19.16, CPNE5, PRKAR2B, PF4V1, E2F6P4, STMP1, SCFD2, TUBB1, DDX11L1,
PIP4K2A, KIF2A, MPL, NT5C3AP1, CYP2F2P, TPT1P4, PLAAT1, FRMD3, GP1BB, RSPH14, PCP2, DYTN, MLH3, ELOVL7, CFAP161, BPIFB3, DDX11L2, AC093616.4, LY6G5C, SH3BGRL2, DGKG, LSMEM1, MTURN, NT5C3A, PRR29,
H2AC6, TMEM91, RNF212B, MARCKSL1P2, CETN4P, PRTFDC1, RP11-420K14.3, HNRNPA1P40, NCBP2L, OR2B2, ASS1P1, GSTA6P, C12orf76, WFDC3, CCT6A3P, FAM30C, RAB37, P2RY12, SNN, LOXHD1, AP1S2, TRBV28, TRBV5-4, MFSD1, RPL23AP37,
GP5, AGBL5, TLK1, FKBP1C, DAPP1, OR2L13, MARCHF2, CPNE4, ITGB3, NAT8B, SNAP23, PPBP, PRUNE1, JSRP1, CARD16, SLA2, TP53TG3D, LANCL3, H1-6, LMOD3, ROPN1L, TRBV7-4, SEC14L5, WHAMMP3, TEX9,
AL356053.1, AP003068.18, P2RX1, PSTPIP2, TBPL1, ARHGAP18, UIMC1, ARHGEF9, FTH1P20, TRAPPC1, SCGB1C1, DDX11L9, ESAM, RD3L, TMC1, AF146191.1, DRC7, TRBV7-2, STON2, MMD, RSU1, MORC1, LY6G6D, TRAPPC2, PCDHGA10,
GGTA1P, ZNF438, VAMP7, SMIM5, M1AP, RGS18, ACSBG1, FYB1, FAM30B, RAB33A, MBNL1, ARPC1B, UBXN11, DAMA-236L13.19, TNFSF4, PCNP, ZGLP1, CAPN11, VEPH1, CCNYL2, GSTM5, RP11-578C11.2, VCL, OST4, AC097711.1,
GNAZ, ZFAND1, SLFN14, RP1-34B20.4, GLA, RP11-420K14.2, TREML3P, PVALB, CABP5, TTC33, GPSM3, KCNA3, PTGES3L, BEX3, DDX11L16, RABGAP1L, AC112198.1, SLC8A3, CRBN, KIF28P, PGBD4P1, INKA2, NIPSNAP3B, LY6G6E, AQP10,
TMSB15A, ARL6IP5, RUFY1, CHRNA2, GLYATL2, THEM5, KIFAP3, GRM6, CCDC7, DIMT1, TRPC6, SCLT1, DDX11L10, CARD19, CNST, RAP2B, MEIS1, RP11-421K23.1, OXTR, MYZAP, ARHGAP6, SLC6A4, NDUFAF4P3, PTPN18, PCMTD1,
RP11-349N19.2, POC1B, EGF, ZNF385D, CYP2F1, TRBV7-3, SBSPON, RP3-399J4.1, FTH1P7, LEPROT, MTPN, CMAHP, MIR1199, RP11-324H7.1, LGALSL, C6orf62, TXNL4B, SH3TC2, RP11-798K23.5, RPL23AP7, AC006116.27, PARVB, NT5M, PTGES3L-AARSD1, MAPRE2

Transcription factor: ZNF365 (zinc finger protein 365)
